# NCI-H2227

Organism: Homo sapiens
Source: Harmonizome dataset COSMIC Cell Line Gene Mutation Profiles
Set type: cell line
Association: gene-cell line associations by mutation of gene in cell line
Measurement: gene mutation by data aggregation

disease: carcinoma; small cell lung cancer (Cell Line Ontology, CLO_0008066)

Genes (557):
SLC35F4, ARID2, VSIG10, AMOTL1, ARNT2, ITSN1, ERV3-1, TRAPPC8, MARK1, EXO1, TCERG1L, TGIF2LY, ADAMTSL2, ACTRT2, HMCN1, CLIP4, OR1C1, NEMF, CYP11B1, IPO9, THSD7A, CYP7A1, EME1, FAU, PKD1,
NDUFV3, AQP8, SPAG8, MEX3B, OR2M2, F2R, DNTTIP1, ATP2B2, ARID1B, OR4M2, OR10J1, DDX28, FCGBP, SNX2, OVCH1, LMBR1L, FCRL2, PSD4, TENT5A, ACSM2A, ADAMTS20, KRT85, ZNF648, MUC12, ALMS1,
INSRR, RYR2, OR2H1, H2BC4, NUBP2, ZBTB32, FAHD2A, SLCO1B3, HMGB1P1, MAN2B1, CHRNA6, PRPF31, CECR2, IRX6, ANKRD35, OR2T1, TBX5, MTFMT, RBM28, KIF3B, PRR23B, IKZF2, AHNAK, OR4K1, TTR,
OR52N2, ATP8A2, ZNF725P, MUC5B, TRMT13, KLF4, HAPLN3, USP47, PASK, FAT1, CYP2A7P1, ST3GAL2, APAF1, L3MBTL1, PAPPA, CFAP74, GRM1, ARHGAP31, ANAPC1, ZNF214, PCDHB13, PDXDC1, TANC1, PLXDC1, TPK1,
SLC38A10, SSX2IP, CSF3, CDCA8, TENM4, MUC4, DAB2IP, CC2D1A, PCDHGB1, PTGER3, BRINP3, COL19A1, PPP1R15B, DHX9, TMEM132C, GABRA1, CTCF, MUC5AC, ACTN2, WSCD2, CPNE5, CD84, BRAF, PICALM, OR56A4,
USP28, CHAT, ZSCAN20, OR7C1, RGL3, DLX6, ITFG1, NPHS1, STXBP5L, TUFT1, OR8K5, KALRN, ZNF205, SETX, SACS, ASB11, LAMA5, FBN1, CNOT12, ZNF264, SPAG16, CFB, HTRA1, NEDD4L, PCDH17,
DNAH14, FGD5, PTPRN2, NTRK3, TMEM132A, GANAB, LRP5L, PIK3R4, SAXO6, SLX4, HIBCH, TTN, PCDHB5, ITGA6, SIGLEC10, MUCL3, RPL17, CCDC22, TBCK, ADAMTS3, KRT12, PPP2CB, CFAP263, ASPDH, COL17A1,
TECTA, DPP4, AKAP13, TG, NCOA4, TBL1XR1, CACNA1A, SIGLEC12, WSCD1, LAMB3, SLC7A10, LRRK1, HTR3B, LAMA1, ADAMTS16, ZDHHC3, JAG1, DPRX, KRTAP10-10, TMEM94, KIF12, NXF5, STARD6, RECQL4, FAM135B,
KIF27, ST8SIA6, PTPRR, ATF2, KCNH4, CLCA4, MSRA, CXCR3, FRG2C, CNNM1, IGF2R, KRT83, CD209, KIF26B, WDR24, NSMAF, FOXP1, TSLP, VCP, PRR14L, UPF1, EP400P1, OCM, CFAP44, SLC25A42,
ATPSCKMT, AEN, ZNF536, FCRL5, TUT4, ACIN1, RPL4, MAST2, CILP, APLP1, FRG1, NDRG3, H2BC8, OTOF, PPP1R12B, TMEM229A, NID2, DCX, COL6A6, FSCN3, TLN1, SEMG1, RAD50, SLC23A3, AREG,
THEMIS, B3GNT6, OR5T1, ADAMTS5, OR6P1, PRDM2, CCDC63, P2RY6, OR10A4, FNBP1L, CRTAC1, ADGRG4, BTN3A1, NBEAL1, WNT9A, HGF, PCDH1, LSM14A, ACSM4, CALCA, FNDC3B, RB1, ZNF407, PHKA2, TRIM41,
BLTP1, GPR6, PMFBP1, EPN2, LINGO2, COL4A1, VANGL1, HCRTR2, NEDD4, KHDRBS1, TIAM1, VAMP3, ELAPOR1, USP32, CYFIP1, UNC13C, KIF21A, MAMLD1, GRM8, TP53, NHERF2, SPTBN1, DNM1, PLEKHH3, BARHL1,
CCDC33, TENM1, ANK2, DCTN1, NFKBID, CARD11, LATS1, ARIH1, GPR149, ACSF2, CCL22, EMP2, OBP2B, ZNF804B, FER1L6, F11, CCDC54, TMPRSS3, LYPD4, ZP4, TAS2R31, UBFD1, TUBA1B, CDRT15L2, SLC25A12,
MMRN1, SPACA1, BMP2, TAS2R41, RS1, THBS1, MMP3, KIAA1210, TMEM132D, NXPE4, SMC3, OR4C16, TRAPPC3, ASCL1, CDH11, ZHX3, GABBR1, OR5F1, SIK1, SLC13A1, NHERF4, CREB3L4, LTA, RREB1, DDX60,
IGSF3, TAGAP, TOMM22, R3HDM2, ZFPM2, MUC2, MYH11, TEC, TLK2, LCT, ZUP1, ECD, NSUN6, APOB, DNAH17, CDH4, KLHL26, COG2, AOC3, CNTNAP2, ACSM2B, FGR, LRP2, OR5AP2, PRKG2,
MMP10, CEP295, TAF9B, NUDT19, GAPVD1, VSTM2A, PRAMEF12, ARHGAP25, NLRP8, PLOD1, MAST1, TIPARP, ICE1, RYR1, PLCB3, LRRC43, MYH4, KCNH2, PRMT3, CNOT6L, ZNF516, CACNA1H, PEAK1, CORO1A, CHFR,
PRSS27, SGMS1, GHRHR, CDC45, OR6Q1, IGF1R, CCKBR, MTUS2, CSGALNACT2, ADD2, ATRN, ZNF107, FAM120A, WBP11, UBQLN3, PDCD11, HOXD11, OR5J2, SIGLEC1, SHPRH, SLC9A6, RELT, ROBO1, SUCLA2, DNMT3A,
ALDOB, LILRB1, MBLAC2, TRIM49, R3HDM1, DTHD1, OTULINL, SST, AOAH, GAL3ST3, ELF1, LILRA2, PPP1R9A, JAKMIP1, PBXIP1, KMT5B, VPS13B, RTN4RL1, SLC12A1, PIK3C2B, ARC, PACS2, WDTC1, GH1, SCN7A,
ALDH1A2, NBEA, FGG, SNAPC4, KDM5B, GPER1, OCM2, CCNYL2, SERPINA3, BAHCC1, LIMS2, POLE, CNTN5, FGL2, FAM47C, PRDM9, PDGFRB, PIEZO2, SEMA6B, ZNF704, VPS16, DSG3, ZNF669, DMXL2, CTCFL,
BMP6, UBE3B, ATP1A3, MYH3, HERC2, MTHFSD, FBN2, TRIM15, ZNF276, PGBD2, SLC39A2, PLSCR2, MGST3, PCLO, AP4M1, GALNT18, ASPM, ABCC12, RPTOR, HLA-DRB1, NDST4, XIRP2, VCX, TMPRSS11E, AKAP4,
ARHGEF12, CYFIP2, VCX3B, SPNS1, LGALS3BP, DISP2, COL1A2, OR8J1, COL5A1, CSMD1, OR8U3, XRN1, ADAP1, RAI1, STK35, DIAPH2, ANKRD12, DCHS2, KDM5C, ZNF711, CDH23, SLC25A37, HOXC8, PSG11, ATP2B4,
GTF2H3, ABCA12, PKP2, TMPO, TLR1, CSNK1G1, GALR1, PDGFRA, NME8, GGA1, RP1, SNF8, KHK, SHISA2, BNC1, TNN, SLC17A8, CHD4, UBR4, KRTAP5-2, ROS1, PLEK, CWC22, NOTCH1, COLQ,
MYH10, PSMC1, FHIP1B, CAND2, HK3, MRGPRX3, CCDC74A
